Organism: Mus musculus
Source: Gene Ontology annotations
Aspect: biological process
Evidence codes: IEA electronic annotation

Genes annotated directly (1):
- Evl (Ena-vasodilator stimulated phosphoprotein): involved in, IEA

Further genes annotated to more specific terms (183):
Abi2, Abl1, Actn2, Actr3, Akap9, Alox15, Ankrd53, Apc, Apoa1, App, Arf6, Arhgef10, Arhgef10l, Arhgef15, Arhgef5, Arl2, Arpc2, Aurkb, Bag4, Baiap2, Baiap2l1, Baiap2l2, Bin1, Bmp10, Braf,
Brk1, Carmil1, Carmil2, Cav1, Cav3, Ccdc88a, Ccl11, Ccl21a, Ccl21b, Ccl24, Ccl26, Ccn2, Cd47, Cdc42, Cdc42ep1, Cdc42ep2, Cdc42ep3, Cdc42ep4, Cdc42ep5, Cdk5rap2, Cdkn1b, Cfl1, Cfl2, Ckap5, Clip1,
Cracd, Csf3, Cttn, Cx3cl1, Cyfip1, Dctn1, Dlg1, Drg1, Dstn, Edn1, Ep300, Epha1, F2rl1, Fchsd1, Fchsd2, Fer, Fermt2, Fes, Fhod1, Fhod3, Flna, Fmn1, Gda, Git1, Gm14137,
Gpr65, Grb2, Gsn, Hspa1a, Hspa1b, Htr1a, Icam1, Id1, Itgb1bp1, Katnb1, Kirrel1, Kiss1r, Lima1, Limch1, Limk1, Lmod1, Lmod2, Lpar1, Magel2, Map1b, Map3k1, Mapk8, Mapre1, Mapt, Mecp2,
Met, Mlst8, Mrtfa, Mtor, Mtss1, Mylk3, Myo1c, Myoc, Nav3, Nck1, Nck2, Nckap1, Nckap1l, Nf2, Nox4, Nphs1, Nrp1, Numa1, Pak1, Pde4dip, Pdlim4, Pdxp, Pfn1, Pfn2, Pfn3,
Pfn5, Plek, Ppm1e, Ppm1f, Prkce, Prkcq, Prkd1, Prox1, Psen1, Psrc1, Ptk2b, Pxn, Pycard, Rac1, Rapgef3, Rgcc, Rhoa, Rhoc, Rictor, Rock2, Rps3, S100a10, Scin, Sdc4, Sema5a,
Serpinf2, Sh3pxd2b, Ska1, Slain1, Slain2, Smad3, Snx9, Sorbs3, Spast, Stmn2, Swap70, Synpo, Synpo2, Synpo2l, Tac1, Tacr1, Tesk1, Tgfb3, Tgfbr1, Togaram1, Tpm1, Trim27, Trpv4, Tsc1, Usp8,
Vasp, Vil1, Wasf1, Wasf2, Wasf3, Wdr1, Whamm, Wnt4

GO term: positive regulation of supramolecular fiber organization
Any process that activates or increases the frequency, rate or extent of supramolecular fiber organization.
Identifier: GO:1902905
Parent terms: is a positive regulation of cellular component organization; is a regulation of supramolecular fiber organization
Regulates: positively regulates supramolecular fiber organization
Child terms with annotated genes: positive regulation of actin filament depolymerization (13); positive regulation of actin filament polymerization (56); positive regulation of microtubule polymerization (34); positive regulation of microtubule depolymerization (6); positive regulation of actin filament bundle assembly (70); positive regulation of actin nucleation (14); positive regulation of sarcomere organization (6); positive regulation of amyloid fibril formation (3)
